# autoimmune lymphoproliferative syndrome type 3

Organism: Mus musculus
Source: Alliance of Genome Resources disease annotations
Evidence codes: IEA electronic annotation

An autoimmune lymphoproliferative syndrome that has material basis in homozygous mutation in the PRKCD gene on chromosome 3p21.

Associated genes (1):
- Prkcd (protein kinase C, delta): implicated via orthology, IEA based on PRKCD (Hsa)

Identifier: DOID:0110119
Synonyms: ALPS3; autoimmune lymphoproliferative syndrome type III; AUTOIMMUNE LYMPHOPROLIFERATIVE SYNDROME, TYPE III CAUSED BY MUTATION IN PRKCD; PRKCD-RELATED CONDITION
Parent terms: is a autosomal recessive disease; is a common variable immunodeficiency; is a autoimmune lymphoproliferative syndrome
